# poly(U) RNA binding

Organism: Xenopus tropicalis
Source: Gene Ontology annotations
Aspect: molecular function
Evidence codes: IBA biological aspect of ancestor; IEA electronic annotation; ISS sequence or structural similarity

Binding to a sequence of uracil residues in an RNA molecule.

Genes annotated directly (4):
- dis3l2 (DIS3 like 3'-5' exoribonuclease 2): enables, IEA
- elavl1 (ELAV like RNA binding protein 1): enables, ISS
- fmr1 (fragile X messenger ribonucleoprotein 1): enables, ISS
- rbm11 (RNA binding motif protein 11): enables, IEA

Genes annotated directly: enables, IBA (6):
- LOC100490872 (polyadenylate-binding protein 1-B)
- pabpc1 (poly(A) binding protein, cytoplasmic 1)
- pabpc4 (poly(A) binding protein cytoplasmic 4)
- rbms1 (RNA binding motif, single stranded interacting protein 1)
- rbms2 (RNA binding motif single stranded interacting protein 2)
- rbms3 (RNA binding motif single stranded interacting protein 3)

Identifier: GO:0008266
Synonyms: poly(U) binding
Parent terms: is a poly-pyrimidine tract binding
